UBOX5
Homo sapiens, miEAA, miRTarBase mature

microRNAs (38):
hsa-let-7a-5p hsa-miR-106a-5p hsa-miR-106b-5p hsa-miR-150-5p hsa-miR-17-5p hsa-miR-186-3p hsa-miR-20a-5p hsa-miR-20b-5p hsa-miR-2114-3p hsa-miR-302a-3p hsa-miR-302b-3p hsa-miR-302c-3p hsa-miR-302d-3p hsa-miR-302e hsa-miR-3141 hsa-miR-372-3p hsa-miR-373-3p hsa-miR-4731-5p hsa-miR-4757-5p hsa-miR-512-3p hsa-miR-519d-3p hsa-miR-520a-3p hsa-miR-520b-3p hsa-miR-520c-3p hsa-miR-520d-3p
hsa-miR-520e-3p hsa-miR-520g-3p hsa-miR-520h hsa-miR-526b-3p hsa-miR-5589-5p hsa-miR-619-5p hsa-miR-6506-5p hsa-miR-6729-5p hsa-miR-6744-3p hsa-miR-6778-3p hsa-miR-6823-3p hsa-miR-6878-3p hsa-miR-93-5p
